Organism: Bos taurus
Source: Gene Ontology annotations
Aspect: biological process
Evidence codes: IEA electronic annotation

Genes annotated directly (1):
- SPAAR (small regulatory polypeptide of amino acid response): involved in, IEA

Further genes annotated to more specific terms (5):
IGF1, ABHD17A, PPARD, CAPN3, MYOD1

GO term: regulation of skeletal muscle tissue regeneration
Any process that modulates the frequency, rate or extent of skeletal muscle.
Identifier: GO:0043416
Parent terms: is a regulation of response to external stimulus; is a regulation of developmental growth; is a regulation of multicellular organismal development
Regulates: regulates skeletal muscle tissue regeneration
Child terms with annotated genes: regulation of satellite cell activation involved in skeletal muscle regeneration (1); positive regulation of skeletal muscle tissue regeneration (4); negative regulation of skeletal muscle tissue regeneration (1)
